Organism: Homo sapiens
Source: miEAA, NPInter mature

microRNAs (74):
hsa-miR-548d-3p, hsa-miR-376b-3p, hsa-miR-199a-3p, hsa-miR-23a-3p, hsa-miR-489-3p, hsa-miR-501-3p, hsa-miR-324-3p, hsa-miR-411-3p, hsa-miR-532-3p, hsa-miR-203a-3p, hsa-miR-380-3p, hsa-miR-2278, hsa-miR-449b-3p, hsa-miR-2053, hsa-miR-3130-3p, hsa-miR-181b-5p, hsa-miR-1225-3p, hsa-miR-33a-3p, hsa-miR-592, hsa-miR-1202, hsa-miR-760, hsa-miR-497-3p, hsa-miR-556-3p, hsa-miR-126-3p, hsa-miR-3122,
hsa-miR-153-3p, hsa-miR-27b-3p, hsa-miR-323a-3p, hsa-miR-196a-3p, hsa-miR-502-3p, hsa-miR-2110, hsa-miR-4328, hsa-miR-1292-5p, hsa-miR-1972, hsa-miR-621, hsa-miR-141-3p, hsa-miR-199b-3p, hsa-miR-181d-5p, hsa-miR-624-3p, hsa-miR-586, hsa-miR-302c-3p, hsa-miR-544a, hsa-miR-376a-3p, hsa-miR-3153, hsa-miR-3120-3p, hsa-miR-32-3p, hsa-miR-137-3p, hsa-miR-664a-3p, hsa-miR-655-3p, hsa-miR-449c-3p,
hsa-miR-10a-3p, hsa-miR-3149, hsa-miR-200a-3p, hsa-miR-3173-3p, hsa-miR-217-5p, hsa-miR-130a-3p, hsa-miR-448, hsa-miR-23b-3p, hsa-miR-1286, hsa-miR-640, hsa-miR-554, hsa-miR-646, hsa-miR-10b-3p, hsa-miR-1288-3p, hsa-miR-125b-5p, hsa-miR-409-3p, hsa-miR-15b-3p, hsa-miR-466, hsa-miR-370-3p, hsa-miR-302f, hsa-miR-365b-3p, hsa-miR-4267, hsa-miR-365a-3p, hsa-miR-545-3p

microRNA set: ZMYND11
